Organism: Homo sapiens
Source: miEAA, miRTarBase mature

microRNAs (8):
hsa-miR-127-5p, hsa-miR-296-5p, hsa-miR-3928-5p, hsa-miR-4282, hsa-miR-4635, hsa-miR-526b-5p, hsa-miR-6806-3p, hsa-miR-7843-3p

microRNA set: CDX1
